microRNA set: GO0005515 protein binding
Species: Rattus norvegicus
Database: miEAA, miRWalk GO mature

microRNAs (79):
- rno-let-7a-5p
- rno-let-7b
- rno-let-7b-5p
- rno-let-7c-5p
- rno-let-7d-3p
- rno-let-7d-5p
- rno-let-7e
- rno-let-7e-5p
- rno-let-7f-5p
- rno-let-7i
- rno-let-7i-5p
- rno-miR-1-3p
- rno-miR-124-3p
- rno-miR-125a-5p
- rno-miR-128-3p
- rno-miR-129-5p
- rno-miR-132-3p
- rno-miR-133a-3p
- rno-miR-133b-3p
- rno-miR-138-5p
- rno-miR-140-3p
- rno-miR-144-3p
- rno-miR-146a-5p
- rno-miR-150-5p
- rno-miR-15b-5p
- rno-miR-16-5p
- rno-miR-181a-5p
- rno-miR-185-5p
- rno-miR-18a-5p
- rno-miR-195-5p
- rno-miR-199a-5p
- rno-miR-200a-3p
- rno-miR-200b-3p
- rno-miR-200c-3p
- rno-miR-206-3p
- rno-miR-208a-3p
- rno-miR-21-5p
- rno-miR-212-3p
- rno-miR-214-3p
- rno-miR-218a-5p
- rno-miR-221-3p
- rno-miR-222-3p
- rno-miR-223-3p
- rno-miR-23b-3p
- rno-miR-24-3p
- rno-miR-25-3p
- rno-miR-26a-5p
- rno-miR-26b-5p
- rno-miR-27a-3p
- rno-miR-27b-3p
- rno-miR-290
- rno-miR-292-5p
- rno-miR-298-5p
- rno-miR-29a-3p
- rno-miR-29b-3p
- rno-miR-29c-3p
- rno-miR-30a-5p
- rno-miR-30b-5p
- rno-miR-30c-5p
- rno-miR-30d-5p
- rno-miR-30e-5p
- rno-miR-31a-5p
- rno-miR-320-3p
- rno-miR-322-5p
- rno-miR-328a-3p
- rno-miR-335
- rno-miR-338-3p
- rno-miR-342-3p
- rno-miR-342-5p
- rno-miR-382-5p
- rno-miR-429
- rno-miR-485-5p
- rno-miR-494-3p
- rno-miR-497-5p
- rno-miR-499-5p
- rno-miR-543-5p
- rno-miR-664-3p
- rno-miR-92a-3p
- rno-miR-92b-3p
